cerebellar ataxia type 47
Xenopus laevis, Alliance of Genome Resources disease annotations

An autosomal dominant cerebellar ataxia characterized by adult onset of slowly progressive cerebellar ataxia or in some cases earlier onset of ataxia accompanied by delayed motor development and short stature that has material basis in heterozygous mutation in the PUM1 gene on chromosome 1p35.2.

Identifier: DOID:0111743
Synonyms: PUM1-associated developmental disability-ataxia-seizure syndrome; SCA47; spinocerebellar ataxia 47; spinocerebellar ataxia type 47
Parent terms: is a autosomal dominant intellectual developmental disorder; is a autosomal dominant cerebellar ataxia
Evidence codes: IEA electronic annotation

Associated genes (2):
- pum1.L (pumilio RNA binding family member 1 L homeolog): implicated via orthology, IEA based on PUM1 (Hsa)
- pum1.S (pumilio RNA binding family member 1 S homeolog): implicated via orthology, IEA based on PUM1 (Hsa)
